Gene set: regulation of synapse organization
Species: Homo sapiens
Database: Harmonizome dataset GO Biological Process Annotations 2025
Description: Any process that modulates the physical form of a synapse, the junction between a neuron and a target (neuron, muscle, or secretory cell). (Gene Ontology, GO_0050807)
Link: http://amigo.geneontology.org/amigo/term/GO:0050807
Set type: biological process
Association: gene-biological process associations from curated gene annotations
Measurement: association by literature curation

Genes (39):
ABHD17A ABHD17B ABHD17C ABL1 AGO2 ARHGAP22 CAMK1 CAMK2B CDKL5 CHRNB2 CLN3 CLSTN3 CTNNA2 CTTNBP2 EPHA4 GPR158 IL1RAPL1 KLK8 MDGA1 MEF2C NEDD4 NEDD4L NLGN4X PDLIM5 RAB17
RAP2A SETD5 SLITRK2 SLITRK4 SNX27 SPARC SPARCL1 SRGAP2B SRGAP2C TANC1 TNF WNT3A WNT5A YWHAZ
